Structure: RIGR
Species: Caenorhabditis elegans
Database: Alliance of Genome Resources curated wild-type expression
Description: Ring interneuron
Identifier: WBbt:0003930
Parent terms: is a retrovesicular ganglion neuron; is a RIG

Genes expressed here (50):
- lin-41 (Protein lin-41): (Nematoda Life Stage, expression assay) PMID:35622497
- glr-2 (Glutamate receptor 2): (Nematoda Life Stage, in situ reporter) PMID:11222641; (Nematoda Life Stage, in situ reporter) PMID:33378642; 1 more
- ceh-30 (Homeobox protein ceh-30): (L4 larva Ce, in situ reporter) PMID:32814896
- nsy-7 (Transcription factor nsy-7): (L4 larva Ce, in situ reporter) PMID:32814896
- ceh-39 (Homeobox protein ceh-39): (L4 larva Ce, in situ reporter) PMID:32814896
- flp-18 (SVPGVLRF-amide 3): (Nematoda Life Stage, in situ reporter) PMID:33378642; (Nematoda Life Stage, in situ reporter) PMID:35239681; 2 more
- unc-62 (Homeobox protein unc-62): (L4 larva Ce, in situ reporter) PMID:32814896
- che-7 (Innexin): (Nematoda Life Stage, in situ reporter) PMID:19621339
- egl-3 (Neuroendocrine convertase 2): (Nematoda Life Stage, immunohistochemistry) PMID:11717360
- sre-4 (Serpentine Receptor, class E (Epsilon)): (Nematoda Life Stage, in situ reporter) PMID:29293491
- acr-2 (Acetylcholine receptor subunit beta-type acr-2): (Nematoda Life Stage, in situ reporter) PMID:33378642
- ceh-20 (Homeobox protein ceh-20): (L4 larva Ce, expression assay) PMID:32814896
- egl-43 (Zinc finger protein egl-43): (Nematoda Life Stage, immunohistochemistry) PMID:10049362
- glr-1 (Glutamate receptor 1): (Nematoda Life Stage, expression assay) PMID:7477294; (Nematoda Life Stage, in situ reporter) PMID:33378642
- ceh-82 (Homeobox domain-containing protein): (L4 larva Ce, in situ reporter) PMID:32814896
- ceh-44 (Homeobox protein cut-like ceh-44): (L4 larva Ce, expression assay) PMID:32814896
- acr-5 (Acetylcholine receptor subunit alpha-type acr-5): (Nematoda Life Stage, in situ reporter) PMID:33378642
- ceh-16 (Homeobox protein engrailed-like ceh-16): (L4 larva Ce, in situ reporter) PMID:32814896
- osm-9 (Ion transport domain-containing protein): (Nematoda Life Stage, in situ reporter) PMID:33378642
- ceh-89 (Homeodomain-only protein): (L4 larva Ce, expression assay) PMID:32814896
- C15C8.4 (Alpha-2-macroglobulin RAP C-terminal domain-containing protein): (Nematoda Life Stage, in situ reporter) PMID:33378642
- sra-11 (Serpentine receptor class alpha-11): (Nematoda Life Stage, in situ reporter) PMID:15177025
- ceh-21 (Homeobox protein ceh-21): (L4 larva Ce, in situ reporter) PMID:32814896
- top-1 (DNA topoisomerase 1): (Nematoda Life Stage, in situ reporter) PMID:22452997
- ceh-41 (Homeobox domain-containing protein): (L4 larva Ce, in situ reporter) PMID:32814896
- ceh-74 (Homeobox domain-containing protein): (L4 larva Ce, in situ reporter) PMID:32814896
- flp-1 (SQPNFLRF-amide): (Nematoda Life Stage, in situ reporter) PMID:15236235
- ceh-88 (Homeobox domain-containing protein): (L4 larva Ce, in situ reporter) PMID:32814896
- oig-1 (Immunoglobulin domain-containing protein oig-1): (Nematoda Life Stage, in situ reporter) PMID:33378642
- lim-6 (LIM/homeobox protein lim-6): (Nematoda Life Stage, in situ reporter) PMID:10068647; (L4 larva Ce, in situ reporter) PMID:32814896
- acc-2 (Acetylcholine-gated chloride channel subunit acc-2): (Nematoda Life Stage, in situ reporter) PMID:26705699; (Nematoda Life Stage, in situ reporter) PMID:33378642
- eat-4 (Major facilitator superfamily (MFS) profile domain-containing protein;putative vesicular glutamate transporter eat-4): (Nematoda Life Stage, in situ reporter) PMID:24243022; (Nematoda Life Stage, in situ reporter) PMID:33378642
- syg-1 (Ig-like domain-containing protein;Synaptogenesis protein syg-1): (Nematoda Life Stage, in situ reporter) PMID:19341471
- ceh-38 (Homeobox protein ceh-38;One cut domain family member): (L4 larva Ce, in situ reporter) PMID:32814896
- ceh-48 (One cut domain family member): (L4 larva Ce, in situ reporter) PMID:32814896
- wrk-1 (Ig-like domain-containing protein): (Nematoda Life Stage, in situ reporter) PMID:19341471
- pag-3 (Zinc finger protein GFI1 homolog pag-3): (Nematoda Life Stage, immunohistochemistry) PMID:11923211
- npr-1 (Neuropeptide receptor npr-1): (Nematoda Life Stage, in situ reporter) PMID:28143932; (Nematoda Life Stage, in situ reporter) PMID:19349961; 1 more
- odr-2 (Homolog of Odr-2 (Two);Protein quiver;Protein sleepless): (Nematoda Life Stage, in situ reporter) PMID:11139503
- rab-6.1 (Ras-related protein rab-6.1): (Nematoda Life Stage, in situ reporter) PMID:26891225
- lin-12 (lin-12/Notch intracellular domain): (Nematoda Life Stage, in situ reporter) PMID:16011804
- ckr-1 (G-protein coupled receptors family 1 profile domain-containing protein): (Nematoda Life Stage, in situ reporter) PMID:34766905
- zag-1 (Zinc finger E-box-binding homeobox protein zag-1): (Nematoda Life Stage, in situ reporter) PMID:30291162; (L4 larva Ce, in situ reporter) PMID:32814896
- zfh-2 (Zinc Finger and Homeobox;Zinc finger homeobox protein 4;Zinc finger protein): (L4 larva Ce, expression assay) PMID:32814896
- twk-3 (Potassium channel domain-containing protein): (Nematoda Life Stage, in situ reporter) PMID:11301195
- ceh-58 (Homeobox domain-containing protein): (L4 larva Ce, expression assay) PMID:32814896
- ocr-2 (Ion transport domain-containing protein): (Nematoda Life Stage, in situ reporter) PMID:33378642
- tba-9 (Tubulin alpha chain): (Nematoda Life Stage, in situ reporter) PMID:20421600
- ceh-100 (Homeobox domain-containing protein): (L4 larva Ce, expression assay) PMID:32814896
- nhr-83 (pseudo): (Nematoda Life Stage, in situ reporter) PMID:10545240
